Exercise induced anaphylaxis
Homo sapiens, Enrichr library Rare Diseases AutoRIF Gene Lists

Set type: genes associated with a disease
Resource: https://amp.pharm.mssm.edu/geneshot/

Genes (63):
- IFNG (interferon gamma)
- ANG (angiogenin)
- FLG (filaggrin)
- FAS (Fas cell surface death receptor)
- SYK (spleen associated tyrosine kinase)
- POLE (DNA polymerase epsilon, catalytic subunit)
- LYZ (lysozyme)
- HGS (hepatocyte growth factor-regulated tyrosine kinase substrate)
- INA (internexin neuronal intermediate filament protein alpha)
- SRM (spermidine synthase)
- GSS (glutathione synthetase)
- MRGPRX2 (MAS related GPR family member X2)
- SRI (sorcin)
- C5 (complement C5)
- HES3 (hes family bHLH transcription factor 3)
- BAD (BCL2 associated agonist of cell death)
- INHA (inhibin subunit alpha)
- OAT (ornithine aminotransferase)
- GRP (gastrin releasing peptide)
- CIT (citron rho-interacting serine/threonine kinase)
- CD63 (CD63 molecule)
- ENPP3 (ectonucleotide pyrophosphatase/phosphodiesterase 3)
- ALK (ALK receptor tyrosine kinase)
- KIT (KIT proto-oncogene, receptor tyrosine kinase)
- TG (thyroglobulin)
- EPX (eosinophil peroxidase)
- NRL (neural retina leucine zipper)
- LIF (LIF interleukin 6 family cytokine)
- APC (APC regulator of Wnt signaling pathway)
- C2 (complement C2)
- URAHP (urate (hydroxyiso-) hydrolase, pseudogene)
- F2 (coagulation factor II, thrombin)
- TNN (tenascin N)
- HP (haptoglobin)
- TRPV1 (transient receptor potential cation channel subfamily V member 1)
- TEK (TEK receptor tyrosine kinase)
- HLA-A (major histocompatibility complex, class I, A)
- TRPA1 (transient receptor potential cation channel subfamily A member 1)
- TRPM4 (transient receptor potential cation channel subfamily M member 4)
- ITCH (itchy E3 ubiquitin protein ligase)
- IL4 (interleukin 4)
- AIDA (axin interactor, dorsalization associated)
- ATM (ATM serine/threonine kinase)
- MS4A2 (membrane spanning 4-domains A2)
- CFP (complement factor properdin)
- CA2 (carbonic anhydrase 2)
- HDC (histidine decarboxylase)
- BCR (BCR activator of RhoGEF and GTPase)
- HLA-B (major histocompatibility complex, class I, B)
- IL10 (interleukin 10)
- PFAS (phosphoribosylformylglycinamidine synthase)
- GAL (galanin and GMAP prepropeptide)
- RET (ret proto-oncogene)
- SKI (SKI proto-oncogene)
- C3 (complement C3)
- MBP (myelin basic protein)
- FEV (FEV transcription factor, ETS family member)
- STAR (steroidogenic acute regulatory protein)
- SRL (sarcalumenin)
- ACE (angiotensin I converting enzyme)
- PALM (paralemmin)
- TNF (tumor necrosis factor)
- FAIM (Fas apoptotic inhibitory molecule)
